# response to temperature stimulus

Organism: Arabidopsis thaliana
Source: Gene Ontology annotations
Aspect: biological process
Further genes annotated only to more specific terms: 704
Evidence codes: IBA biological aspect of ancestor; IDA direct assay; IEA electronic annotation; IEP expression pattern; IGI genetic interaction; IMP mutant phenotype; TAS traceable author statement

Any process that results in a change in state or activity of a cell or an organism (in terms of movement, secretion, enzyme production, gene expression, etc.) as a result of a temperature stimulus.

Genes annotated directly (43):
- ARP6 (actin-related protein 6): acts upstream of or within, IMP PMID:20079334
- AT1G33610 (Leucine-rich repeat (LRR) family protein): involved in, IBA
- AT1G67470 (Protein kinase superfamily protein): involved in, IEP PMID:28499073; IEA
- AT2G03500 (Homeodomain-like superfamily protein): acts upstream of or within, IEP PMID:25132385
- AT2G23440 (uncharacterized protein): involved in, IMP PMID:24179096
- AT2G25790 (Leucine-rich receptor-like protein kinase family protein): involved in, IMP PMID:23910659; IBA
- AT2G33680 (Tetratricopeptide repeat (TPR)-like superfamily protein): involved in, IEP PMID:34536829
- AT3G10680 (HSP20-like chaperones superfamily protein): acts upstream of or within, IEP PMID:28970334
- AT3G45880 (2-oxoglutarate (2OG) and Fe(II)-dependent oxygenase superfamily protein): involved in, IMP PMID:25267112
- AT3G57710 (Protein kinase superfamily protein): involved in, IEP PMID:28499073
- AT3G57750 (Protein kinase superfamily protein): involved in, IEP PMID:28499073; IMP PMID:28499073; IEA
- AT3G57760 (Protein kinase superfamily protein): involved in, IEP PMID:28499073; IEA
- AT4G34270 (TIP41-like family protein): involved in, IEP PMID:34990067
- AT5G46910 (Transcription factor jumonji (jmj) family protein / zinc finger (C5HC2 type) family protein): involved in, IEP PMID:30899015; IMP PMID:30899015
- AT5G56040 (Leucine-rich receptor-like protein kinase family protein): involved in, IEP PMID:23910659
- BAP1 (BON association protein 1): acts upstream of or within, IEP PMID:11544183
- BON1 (Calcium-dependent phospholipid-binding Copine family protein): acts upstream of or within, IEP PMID:11544183
- CHIP (carboxyl terminus of HSC70-interacting protein): acts upstream of or within, IEP PMID:12805616; IMP PMID:12805616
- CLE45 (CLAVATA3/ESR-RELATED 45): involved in, IEP PMID:23910659; IMP PMID:23910659
- CRY1 (cryptochrome 1): involved in, IMP PMID:30635559
- DGD1 (UDP-Glycosyltransferase superfamily protein): acts upstream of or within, IMP PMID:10859187
- FAD8 (fatty acid desaturase 8): acts upstream of or within, IEP PMID:7846164
- FLC (K-box region and MADS-box transcription factor family protein): acts upstream of or within, IMP PMID:16473970 | involved in, IDA PMID:25267112
- HEC1 (basic helix-loop-helix (bHLH) DNA-binding superfamily protein): involved in, IEP PMID:34061850; IBA
- HEC2 (basic helix-loop-helix (bHLH) DNA-binding superfamily protein): involved in, IEP PMID:34061850; IBA
- HPT1 (homogentisate phytyltransferase 1): acts upstream of or within, IMP PMID:17012603
- HSP70 (heat shock protein 70): acts upstream of or within, IEP PMID:20079334
- HTA9 (histone H2A protein 9): acts upstream of or within, IGI with HTA11 PMID:20079334
- IM (Alternative oxidase family protein): acts upstream of or within, TAS PMID:9878631
- JMJD5 (2-oxoglutarate (2OG) and Fe(II)-dependent oxygenase superfamily protein): involved in, IDA PMID:25267112; IMP PMID:25267112
- MRL7 (polyadenylate-binding protein 2-binding protein): involved in, IMP PMID:33824329
- PHS1: acts upstream of or within, IEP PMID:16913860
- PHYB (phytochrome B): involved in, IMP PMID:27789797; IMP PMID:30635559
- PIF4 (phytochrome interacting factor 4): acts upstream of or within, IMP PMID:36063057 | involved in, IMP PMID:33824329
- PTAC12 (plastid transcriptionally active 12): acts upstream of or within, IMP PMID:36063057 | involved in, IMP PMID:30635559; IMP PMID:33824329
- SAUR26 (SAUR-like auxin-responsive protein family): involved in, IEP PMID:31127632; IMP PMID:31127632
- SAUR27 (SAUR-like auxin-responsive protein family): involved in, IEP PMID:31127632; IMP PMID:31127632
- SAUR28 (SAUR-like auxin-responsive protein family): involved in, IEP PMID:31127632; IMP PMID:31127632
- SAUR29 (SAUR-like auxin-responsive protein family): involved in, IEP PMID:31127632; IMP PMID:31127632
- SLOMO (F-box family protein): involved in, IEP PMID:37950543
- SVP (K-box region and MADS-box transcription factor family protein): acts upstream of or within, IMP PMID:17322399
- SWP (RNA polymerase II transcription mediator): acts upstream of or within, IMP PMID:36063057
- VTE1 (tocopherol cyclase, chloroplast / vitamin E deficient 1 (VTE1) / sucrose export defective 1 (SXD1)): acts upstream of or within, IMP PMID:17012603

Genes annotated directly: involved in, IEA (7):
AT1G65190, AT1G65250, AT3G52530, AT3G57640, AT3G57700, AT3G57740, AT3G57770

Identifier: GO:0009266
Synonyms: response to thermal stimulus
Parent terms: is a response to abiotic stimulus
Child terms with annotated genes: response to heat (307); response to cold (459); temperature compensation of the circadian clock (4); detection of temperature stimulus (1); cellular response to temperature stimulus (1)
